Organism: Mus musculus
Source: Alliance of Genome Resources disease annotations
Further genes annotated only to more specific terms: 1398
Evidence codes: IEA electronic annotation

Associated genes (4):
- Ager (advanced glycosylation end product-specific receptor): implicated via orthology, IEA based on AGER (Hsa)
- Fut2 (fucosyltransferase 2): implicated via orthology, IEA based on FUT2 (Hsa)
- Fut2b (fucosyltransferase 2B): implicated via orthology, IEA based on FUT2 (Hsa)
- Il1b (interleukin 1 beta): implicated via orthology, IEA based on IL1B (Hsa)

Disease: lower respiratory tract disease
A respiratory system disease which involves the lower respiratory tract.
Identifier: DOID:0050161
Parent terms: is a respiratory system disease
Child terms with annotated genes: bronchial disease (810); pleural disease (62); lung disease (1378)
